Omenn syndrome
Homo sapiens, Orphanet rare diseases and associated genes

Omenn syndrome (OS) is an inflammatory condition characterized by erythroderma, desquamation, alopecia, chronic diarrhea, failure to thrive, lymphadenopathy, and hepatosplenomegaly, associated with severe combined immunodeficiency (SCID).

Identifier: ORPHA:39041
Parent terms: is a Rare immune disease with inflammatory bowel disease; is a Combined immunodeficiency with low B cells and hypogammaglobulinemia

Associated genes (10):
- RAG1 (recombination activating 1): disease-causing germline mutation(s)
- ADA (adenosine deaminase): disease-causing germline mutation(s)
- IL7R (interleukin 7 receptor): disease-causing germline mutation(s)
- RAG2 (recombination activating 2): disease-causing germline mutation(s)
- PSMB10 (proteasome 20S subunit beta 10): disease-causing germline mutation(s), PMID:38503300
- NUDCD3 (NudC domain containing 3): disease-causing germline mutation(s), PMID:38787962
- CHD7 (chromodomain helicase DNA binding protein 7): disease-causing germline mutation(s)
- RMRP (RNA component of mitochondrial RNA processing endoribonuclease): disease-causing germline mutation(s)
- IL2RG (interleukin 2 receptor subunit gamma): disease-causing germline mutation(s)
- DCLRE1C (DNA cross-link repair 1C): disease-causing germline mutation(s)
